microRNA set: GO0030902 hindbrain development
Species: Rattus norvegicus
Database: miEAA, miRWalk GO mature

microRNAs (6):
- rno-miR-124-3p
- rno-miR-190a-5p
- rno-miR-30a-5p
- rno-miR-30c-5p
- rno-miR-338-3p
- rno-miR-383-5p
